Transcription factor: BEE2 (AT4G36540)
Species: Arabidopsis thaliana
Database: AGRIS AtRegNet

Unconfirmed direct targets, activated, PMID 25265867 (1):
- VND7 (vascular related NAC-domain protein 7)
